Organism: Homo sapiens
Source: Enrichr library Jensen COMPARTMENTS
Set type: proteins located in a subcellular compartment
Resource: http://compartments.jensenlab.org/

Genes (9):
- CEBPB (CCAAT enhancer binding protein beta)
- MYOG (myogenin)
- CDK4 (cyclin dependent kinase 4)
- HDAC1 (histone deacetylase 1)
- CCND3 (cyclin D3)
- CCT3 (chaperonin containing TCP1 subunit 3)
- CEBPA (CCAAT enhancer binding protein alpha)
- FOXM1 (forkhead box M1)
- CELF1 (CUGBP Elav-like family member 1)

Set: CUGBP1-eIF2 complex
